ZNF547 (zinc finger protein 547)
Homo sapiens, ChEA3 tissue library, cervix

Content: genes co-expressed with the factor in samples of this tissue

Co-expressed genes (300):
EPGN, C1orf56, LDLRAD4, PROZ, KRABD2, TUBD1, DIPK1A, DRC9, RP11-849F2.7, DUSP4, TTLL9, TSLIG2, MCCD1, SLC25A2, TMPRSS7, KLF10, FOXL1, SNAPC5, CHMP1B, ZNF548, TPRKBP1, KLF3P2, RP11-814E24.1, CABLES2, LDHBP1,
NUAK2, AC019206.1, CELA2A, FOXC2, SLA2, JMJD6, RPL7P35, RBM48, OGFOD1P1, AK3P5, RPL29P14, ZNF143, SYS1, MORN4, BNIPL, COX6B2, RP11-386I23.1, CFAP74, TTC21A, SPATA32, CYTH1, PRR13P4, CTC-571O20.1, RINL, ADAMTSL4,
RP11-713C19.1, DNAAF1, KRT8P29, AKR1B1P6, OR6X1, COA8, CA14, GSTO2, RP11-59D5__B.3, MOCS3, CMKLR2, RP11-534P19.1, AC073072.6, C18orf32, TP53TG5, LRRC10, RPSAP71, CTRC, SCN3B, CAND2, RP5-930J4.5, ZNF35, CSTF1, FBXW10, CASQ1,
RSPH9, TUBB1, MAP2K3, CAPN12, PPIAL4E, HNRNPA3P9, COX6CP11, RP11-739N20.3, RP11-472E5.3, OR7E23P, RP11-79M21.3, PDE12, SLC26A5, RP11-184C23.4, KLB, WDR95P, RP11-434I12.5, RP11-255B23.1, RP13-672B3.5, RP11-618M23.1, CELA2B, PGBD5, TMBIM7P, COLEC11, MGAT4C,
LEAP2, MTRNR2L10, RP11-294J22.5, MLLT11, GNG7, RP11-215G15.4, MRPL32P1, RP11-744K17.8, IRAK2, AC079305.5, RP11-294L11.1, PHOX2B, FABP2, SAP30BP, GNAT1, RP11-633G11.1, RP11-745A24.1, RP11-478H13.4, ADAM5, METTL6, ZNF350, MKI67P1, ETS2, BICD1P1, MTRNR2L11,
HMGB3P5, HTRA4, RP11-22C8.1, FCF1P6, AC083855.5, TMEM190, PRR13P2, IFNA6, RP11-422P24.9, DUXAP6, GNAI2P2, AC073065.3, ARHGDIG, COL23A1, KRT18P35, PIGCP2, RBPJL, AC073551.1, BEST4, MATN4, ZNF394, NDUFB10P1, NFKB1, CH507-254M2.4, CH17-124M20.1,
SLC6A13, B3GAT3P1, IL6, SLC23A1, CFAP141, RP11-546B8.1, NATP, CMIP, RP4-597N16.1, RP11-779O18.2, RPS15AP11, RP11-313H3.1, OPALIN, MED28P1, EIF4E, RP11-75N20.2, CTB-49A3.1, CTC-311G1.1, RP11-179H18.8, GHSR, IFNWP18, SMARCE1P3, RP11-639E23.1, RPS20P21, RPS23P5,
RCC2P8, COX4I1P1, AC064853.3, PRKCE, ITIH1, TRPS1, ODF4, FNDC7, RP11-613M10.9, RP11-117N2.2, TKTL2, RP11-201O14.2, TIMM10B, CFHR2, CCDC38, RP11-681L4.2, CTB-10G5.1, DNM1P38, AC005477.1, RP11-553L6.3, CENATAC, AC064836.3, AP000654.5, RAPSN, ISG20L2,
RP5-1099C19.2, RILPL2, SFTPA1, SLC9A3P3, MBP, RP11-1084J3.1, THEMIS3P, TBXT, SPDYE2B, HMGCL, RPL15P4, RP11-391L3.5, THAP2, IFNWP15, AC020550.7, MTRNR2L1, AQP6, RP11-486O13.5, ERVW-2, RP11-407N17.2, OR11M1P, COP1P1, RP11-367E12.4, CTC-311G1.2, NAALAD2,
CREM, IFNA7, ZNF597, PKLR, AC133644.3, GGCX, TEX101, SLC25A39P2, SLC30A4, RPSAP67, KIAA2012, RP11-271C24.3, DRD3, ITIH2, CRB2, NFKBIE, ITGB1BP2, RP11-756P10.7, CTD-2233C11.3, HIGD1AP13, KIF17, ZNF706, RP11-559N14.6, ABCG8, AL133247.3,
OLFM1, RBM7, DENND2B, RP11-397P13.6, OR10B1P, CTD-2552B11.3, CHRNG, HYPK, PIGPP2, OR5AU1, OR11H4, DNAJC7, PCID2, HLA-V, MROH2A, PRPF38A, MTERF4, RP11-479I16.2, RP11-158M2.6, RP11-203I16.7, OR2AE1, ARL10, CACNG5, METRNL, AP000662.9,
TENM1, NKAPD1, RP11-274J15.2, RP1-182O16.2, HOGA1, ENTR1P2, SLC10A1, F9, C10orf120, RP11-681L4.1, RAB3C, IFNA10, GNAL, RP11-6F2.3, SOWAHD, MARK2P12, MLNR, MED7, RP11-447H19.2, RFKP2, CAGE1, DBX1, F13B, MECOM, CTC-308K20.3
